Organism: Homo sapiens
Source: ChEA3 tissue library, skin
Content: genes co-expressed with the factor in samples of this tissue

Co-expressed genes (300):
NLN ATCAY ZNF724 USP44 LIN28A SNRPN EIF2AK4 IGF2BP1 IGF2BP3 ARID3B FZD7 L1TD1 TRIM71 LIN28B WWC2 LARP7 VCL VASH2 SALL4 BNIP3P9 TERF1 FERMT2 NANOG NR6A1 PIPOX
CECR2 AASS ZNF90 CALD1 RAI14 DNMT3B NREP GABRB3 RP5-1155K23.4 RIMS4 TET1 MSANTD3-TMEFF1 WASF3 ADD2 SYT1 USP28 VRTN ZFP42 CRIPTO UNC5D ZNF850 ENAH IGSF1 PRDM14 BEND4
AEN CTD-2561J22.2 SEPHS1 HDAC2 GABRA5 PRM1 SIX4 ANKRD18CP JAKMIP2 TUNAR TPM1 CRYGEP GRID2 PHC1 ACVR2B FAM131B ITSN1 ALDH1B1 UCHL1 PKP4P1 ZIC5 KLHL23 TEX15 FAM169A UGP2
CRIP3 MSH6 MSH2 CBS WNK3 KLHL7 CAMKV KLHDC7A PCDH11X SALL2 JADE1 MYCLP1 GALNT17 TCL1B KIF1A POLR3G PHC1P1 SSB STAC ZNF826P SLC2A3 SYT6 RP11-554D14.2 RCOR2 PSIP1
KLKB1 RIMKLA KDM1A PROKR1 GPR63 TAFA4 CNTNAP2 NLGN4X GPR160 OTX2 PCYT1B ZSCAN10 ZDHHC19 SMARCA5 ANOS1 DGKK IPO5 VAT1L ZIC3 CHEK1 RND2 NMRK2 ZNF195 TRIM24 CNMD
NEXN ZDHHC22 GPR176 ZSCAN29 LL0XNC01-16G2.1 CD200 ZFP82 SEPTIN11 LDHB IL17RD B3GALT1 CHEK2 TMEM132B TSSC2 GFPT2 ROR1 APELA PODXL C1GALT1 SLC7A3 ZNF253 CENPVL1 RP11-141O19.1 ZNF813 DPPA4
FGFR4 SLC16A1 CCNG1 PPP1R17 UNC13A CHST4 EOGT SLC39A10 SHROOM3 CDC42EP3 ZIC2 AC124312.1 SMARCA1 PIWIL2 GJC1 ANKRD24 SYNC LA16C-349E11.1 MYOZ3 BNIP3P22 MTHFD2 SET FZD5 PDZD4 JARID2
NDUFB8P1 ABCB10P1 ASCC3 OFD1P15Y RP11-290D2.5 RP11-382A20.3 GULP1 PIF1 FRAS1 LHFPL4 KIF5C JPH3 SKP2 ZNF551 CTBP2 USO1 SYNE4 SEC24D NNAT ZNF92 MAP9 CENPV RP11-640N20.6 NAP1L3 RBPMS
STARD4 PXDN TUBB2B ZNF486 DRAXIN TENM3 RP11-397K18.1 CEBPZ H1-6 MAGEL2 GDF3 PPAT UCMA RP11-524C21.1 DPYSL3 NUP43 BUB1B FAM124A NOCT DPPA2 VWDE ZSCAN2 ZNF738 ODCP LRRC3B
FKBP14 KNOP1 GAREM2 E2F5 RP11-240B13.2 RRAS2 WNT5A RP13-15M17.1 PTPRG PHF21B FGFR1 NPM1 RP11-520B13.8 ELAVL2 MSX2P1 OR3A2 GRPEL2P2 RBM7 CLDN6 GAL3ST3 SHANK2 HLTF RP11-420K14.3 CDH2 SINHCAF
BCAT1 OXTR RAB17 ZNF732 RP11-1396O13.1 ENTREP2 HSPA4 BECN2 RP11-277E18.2 RP1-302G2.5 ZNF93 NIPSNAP1 KIRREL2 ZNF605 YBX2 ZNF669 LOC102724560 BAG2 MCRIP2P1 NKAIN1 HMGXB4 ORC2 PRPS1 LYPD6 CD24
FAM220CP RP11-284L19.1 CBX2 HSP90AB1 G2E3 ZNF146 LRRN1 ST6GAL2 SCN4A SCO1 ACLY SYT4 GPC6 BMPR1A DIS3L FBXO5 ALS2 ZNF532 RAB3C C13orf42 MTRNR2L4 PROKR2 SUPT20HL2 GRPR CACNG5

Transcription factor: ZNF281 (zinc finger protein 281)
